Organism: Homo sapiens
Source: Enrichr library CellMarker 2024
Set type: marker genes of a cell type
Resource: http://bio-bigdata.hrbmu.edu.cn/CellMarker/

Genes (44):
ETFA, TGFBR2, IL6R, ITGA6, GRHL3, DDR1, KLF5, PRDM1, CD24, PAX6, EHF, WNT7A, THBD, ELF3, MUC1, CYP27B1, EPCAM, KRT14, HR, TP63, VCAM1, NGFR, KRT18, ITGB4, PROM1,
ERBB2, KLF4, CDH1, CTNNB1, EGFR, PRSS8, ICAM1, ITGAE, PLCG1, KRT7, DSP, RNF186, SOX9, KRT8, KRT5, CBX4, IL6ST, CDSN, F11R

Gene set: Epithelial Cell Undefined Human
